# Amelogenesis imperfecta

Organism: Homo sapiens
Source: PanelApp Australia gene panels (green: diagnostic grade; amber: borderline; red: low evidence)

This panel contains genes associated with amelogenesis imperfecta, which is characterised by dental hypomineralisation and/or hypoplasia, resulting in discolouration, sensitivity and fragility. Both the primary and secondary dentition are commonly affected. Amelogenesis imperfecta can either be isolated or part of other rare disorders. Consider the Ectodermal Dysplasia panel if relevant clinical features are present (skin/hair/nail abnormalities) and dental findings are not typical. With thanks to Genomics England PanelApp for the original design of this panel.

Genes on the panel (42):
- ACP4 (acid phosphatase 4): green, (biallelic; Amelogenesis imperfecta, type IJ,  MIM#617297; hypoplastic amelogenesis imperfecta) PMID:28513613 PMID:27843125
- AMBN (ameloblastin): green, (both monoallelic and biallelic; Amelogenesis imperfecta, type IF, MIM#616270) PMID:24858907 PMID:26502894
- AMELX (amelogenin X-linked): green, (x-linked; Amelogenesis imperfecta, type 1E, 301200; hypomaturation AI with variable hypoplastic foci) PMID:17189466 PMID:22243263
- AMTN (amelotin): red, (monoallelic; Amelogenesis imperfecta, type IIIB) PMID:27412008 PMID:25715379
- CLDN16 (claudin 16): green, (biallelic; Hypomagnesaemia 3, renal, MIM# 248250; Amelogenesis imperfecta) PMID:26426912
- CLDN19 (claudin 19): green, (biallelic; Hypomagnesaemia 5, renal, with ocular involvement, MIM# 248190; Amelogenesis imperfecta) PMID:27530400
- CNNM4 (cyclin and CBS domain divalent metal cation transport mediator 4): green, (biallelic; Jalili syndrome, MIM#217080; cone-rod dystrophy and amelogenesis imperfecta) PMID:19200527 PMID:19200525
- COL17A1 (collagen type XVII alpha 1 chain): green, (both monoallelic and biallelic; Epidermolysis bullosa, junctional, non-Herlitz type, MIM#226650 (includes enamel pitting); Amelogenesis imperfecta MONDO:0019507, COL17A1-related) PMID:26502894 PMID:27558265
- DLX3 (distal-less homeobox 3): green, (monoallelic; Hypomaturation-hypoplastic amelogenesis imperfecta with taurodontism, MONDO:0007093)
- DSPP (dentin sialophosphoprotein): green, (monoallelic; Dentinogenesis imperfecta, Shields type II, OMIM #125490)
- ENAM (enamelin): green, (both monoallelic and biallelic; Amelogenesis imperfecta, type IB, MIM# 104500; Amelogenesis imperfecta, type IC, MIM# 204650) PMID:33864320 PMID:14684688
- FAM20A (FAM20A golgi associated secretory pathway pseudokinase): green, (biallelic; Amelogenesis imperfecta, type IG (enamel-renal syndrome) MIM#204690) PMID:23434854 PMID:23697977
- FAM20C (FAM20C golgi associated secretory pathway kinase): green, (biallelic; Raine syndrome MIM#259775; hypoplastic Amelogenesis Imperfecta) PMID:24982027 PMID:20825432
- GPR68 (G protein-coupled receptor 68): green, (biallelic; Amelogenesis imperfecta, hypomaturation type, IIA6 MIM#617217) PMID:27693231 PMID:32279993
- ITGB4 (integrin subunit beta 4): green, (biallelic; Epidermolysis bullosa, junctional, non-Herlitz type, MIM# 226650; Epidermolysis bullosa, junctional, with pyloric atresia, MIM# 226730)
- ITGB6 (integrin subunit beta 6): green, (biallelic; Amelogenesis imperfecta, type IH, MIM# 616221) PMID:25431241 PMID:26695873
- KCNJ1 (potassium inwardly rectifying channel subfamily J member 1): red, (biallelic; Amelogenesis Imperfecta; Bartter syndrome, type 2,  241200) PMID:23341834
- KLK4 (kallikrein related peptidase 4): green, (biallelic; Amelogenesis imperfecta, type IIA1, MIM# 204700) PMID:15235027 PMID:23355523
- LAMA3 (laminin subunit alpha 3): green, (biallelic; Epidermolysis bullosa, junctional 2A, intermediate	MIM#619783; Epidermolysis bullosa, junctional 2B, severe	MIM#619784) PMID:22434185 PMID:26502894
- LAMB3 (laminin subunit beta 3): green, (both monoallelic and biallelic (but biallelic mutations cause a more severe disease form); Amelogenesis imperfecta, type IA, MIM# 104530; Epidermolysis bullosa, junctional 1A, intermediate MIM#226650) PMID:23958762 PMID:7706760
- LAMC2 (laminin subunit gamma 2): green, (biallelic; Epidermolysis bullosa, junctional 3A, intermediate MIM#619785; Epidermolysis bullosa, junctional 3B, severe MIM#619786) PMID:26956061
- LTBP3 (latent transforming growth factor beta binding protein 3): green, (biallelic; Dental anomalies and short stature, 601216; Amelogenesis Imperfecta) PMID:28084688 PMID:25669657
- MMP20 (matrix metallopeptidase 20): green, (biallelic; Amelogenesis imperfecta, type IIA2, MIM# 612529) PMID:23625376 PMID:26124219
- ODAPH (odontogenesis associated phosphoprotein): green, (biallelic; Amelogenesis Imperfecta, Type IIA4, MIM#614832; hypomineralized amelogenesis imperfecta) PMID:22901946 PMID:27558265
- ORAI1 (ORAI calcium release-activated calcium modulator 1): green, (biallelic; Immunodeficiency 9, MIM# 612782; Hypocalcified amelogenesis imperfecta) PMID:26469693 PMID:16582901
- PEX1 (peroxisomal biogenesis factor 1): green, (biallelic; Heimler syndrome 1, MIM# 234580) PMID:26387595 PMID:27633571
- PEX26 (peroxisomal biogenesis factor 26): green, (biallelic; Heimler syndrome; Amelogenesis imperfecta) PMID:28944237 PMID:33926089
- PEX6 (peroxisomal biogenesis factor 6): green, (biallelic; Heimler syndrome 2, MIM# 616617) PMID:26387595 PMID:27302843
- PLXNB2 (plexin B2): green, (biallelic; Syndromic disease MONDO:0002254, PLXNB2 -related)
- RELT (RELT TNF receptor): green, (biallelic; Amelogenesis imperfecta, type IIIC, MIM# 618386) PMID:30506946
- ROGDI (rogdi atypical leucine zipper): green, (biallelic; Kohlschutter-Tonz syndrome MIM #226750; Amelogenesis imperfecta, hypocalcified type (primary and secondary teeth)) PMID:22482807 PMID:28651123
- SACK1H (scaffolding CK1 anchoring protein H): green, (monoallelic; Amelogenesis imperfecta, type IIIA MIM#130900) PMID:18484629 PMID:19407157
- SLC10A7 (solute carrier family 10 member 7): green, (biallelic; Short stature, amelogenesis imperfecta, and skeletal dysplasia with scoliosis (MIM#618363)) PMID:29878199 PMID:30082715
- SLC13A5 (solute carrier family 13 member 5): green, (biallelic; Developmental and epileptic encephalopathy 25, with amelogenesis imperfecta MIM#615905) PMID:27261973 PMID:26384929
- SLC24A4 (solute carrier family 24 member 4): green, (biallelic; Amelogenesis imperfecta, type IIA5, MIM# 615887) PMID:24621671 PMID:25442250
- SMARCD2 (SWI/SNF related BAF chromatin remodeling complex subunit D2): red, (biallelic; Specific granule deficiency 2, 617475) PMID:28369036
- SP6 (Sp6 transcription factor): green, (monoallelic; Amelogenesis imperfecta, type IK, MIM# 620104) PMID:18297738 PMID:32167558
- STIM1 (stromal interaction molecule 1): green, (biallelic; Immunodeficiency 10, MIM# 612783; Hypomineralised amelogenesis imperfecta) PMID:19420366 PMID:26560041
- SUPT4H1 (SPT4 homolog, DSIF elongation factor subunit): green, (biallelic; Syndromic disease, MONDO:0002254, SUPT4H1-related) PMID:41842694
- TMEM165 (transmembrane protein 165): red, (biallelic; Congenital disorder of glycosylation, type IIk, MIM# 614727; amelogenesis imperfecta) PMID:22683087
- TP63 (tumor protein p63): red, (monoallelic; Split-hand/foot malformation 4, MIM# 605289) PMID:22065540
- WDR72 (WD repeat domain 72): green, (biallelic; Amelogenesis imperfecta, type IIA3, MIM# 613211) PMID:21196691 PMID:27259663

Parent terms: is a Skeletal disorders
